Basal Cell Carcinoma
Homo sapiens, Comparative Toxicogenomics Database

Identifier: MESH:D002280

Marker or mechanism genes (145):
- ABI3BP (ABI family member 3 binding protein): PMID 36428691
- ACAA2 (acetyl-CoA acyltransferase 2): PMID 36428691
- ACADL (acyl-CoA dehydrogenase long chain): PMID 36428691
- ADAM23 (ADAM metallopeptidase domain 23): PMID 36428691
- ALCAM (activated leukocyte cell adhesion molecule): PMID 36428691
- ALYREF (Aly/REF export factor): PMID 36428691
- ARID5B (AT-rich interaction domain 5B): PMID 36428691
- ARPC1B (actin related protein 2/3 complex subunit 1B): PMID 36428691
- ASIP (agouti signaling protein): PMID 18488027
- ATF2 (activating transcription factor 2): PMID 36428691
- ATP5PB (ATP synthase peripheral stalk-membrane subunit b): PMID 36428691
- BAP1 (BRCA1 associated deubiquitinase 1): PMID 26719535
- BASP1 (brain abundant membrane attached signal protein 1): PMID 36428691
- BNC2 (basonuclin zinc finger protein 2): PMID 36428691
- C1QA (complement C1q A chain): PMID 36428691
- C1QTNF1 (C1q and TNF related 1): PMID 36428691
- CAV1 (caveolin 1): PMID 36428691
- CCDC152 (coiled-coil domain containing 152): PMID 36428691
- CHCHD7 (coiled-coil-helix-coiled-coil-helix domain containing 7): PMID 36428691
- CHD3 (chromodomain helicase DNA binding protein 3): PMID 36428691
- CHGA (chromogranin A): PMID 36428691
- CLPTM1L (CLPTM1 like): PMID 19151717
- COA3 (cytochrome c oxidase assembly factor 3): PMID 36428691
- COA7 (cytochrome c oxidase assembly factor 7): PMID 36428691
- CREB5 (cAMP responsive element binding protein 5): PMID 36428691
- CSPG4 (chondroitin sulfate proteoglycan 4): PMID 36428691
- DCLRE1A (DNA cross-link repair 1A): PMID 36428691
- DCP1B (decapping mRNA 1B): PMID 36428691
- DHX15 (DEAH-box helicase 15): PMID 36428691
- DIO2 (iodothyronine deiodinase 2): PMID 36428691
- DSC2 (desmocollin 2): PMID 36428691
- DUSP10 (dual specificity phosphatase 10): PMID 36428691
- EDN1 (endothelin 1): PMID 36428691
- ELK3 (ETS transcription factor ELK3): PMID 36428691
- ERBB2 (erb-b2 receptor tyrosine kinase 2): PMID 26950094
- FAABTP (fatty acid amide binding transmembrane protein): PMID 36428691
- FAM234A (family with sequence similarity 234 member A): PMID 36428691
- FARP1 (FERM, ARH/RhoGEF and pleckstrin domain protein 1): PMID 36428691
- FBN3 (fibrillin 3): PMID 36428691
- FBXW7 (F-box and WD repeat domain containing 7): PMID 26950094
- FMO2 (flavin containing dimethylaniline monoxygenase 2): PMID 36428691
- FNBP1L (formin binding protein 1 like): PMID 36428691
- FSCN1 (fascin actin-bundling protein 1): PMID 36428691
- GALNT15 (polypeptide N-acetylgalactosaminyltransferase 15): PMID 36428691
- GJB6 (gap junction protein beta 6): PMID 36428691
- GLI2 (GLI family zinc finger 2): PMID 10700170, 36428691
- GPX8 (glutathione peroxidase 8 (putative)): PMID 36428691
- GRM5 (glutamate metabotropic receptor 5): PMID 36428691
- GTF2I (general transcription factor IIi): PMID 36428691
- HDGFL3 (HDGF like 3): PMID 36428691
- HMGN1P38 (high mobility group nucleosome binding domain 1 pseudogene 38): PMID 36428691
- IFT88 (intraflagellar transport 88): PMID 36428691
- IGF2BP1 (insulin like growth factor 2 mRNA binding protein 1): PMID 36428691
- IGF2BP2 (insulin like growth factor 2 mRNA binding protein 2): PMID 36428691
- IL6 (interleukin 6): PMID 22108589
- INPP4A (inositol polyphosphate-4-phosphatase type I A): PMID 36428691
- IRS4 (insulin receptor substrate 4): PMID 36428691
- IRX1 (iroquois homeobox 1): PMID 36428691
- JUN (Jun proto-oncogene, AP-1 transcription factor subunit): PMID 36428691
- KRT17 (keratin 17): PMID 20871598, 36428691
- KRT5 (keratin 5): PMID 19578363, 20871598
- LATS1 (large tumor suppressor kinase 1): PMID 26950094
- LEF1 (lymphoid enhancer binding factor 1): PMID 36428691
- LGR5 (leucine rich repeat containing G protein-coupled receptor 5): PMID 36428691
- LITAF (lipopolysaccharide induced TNF factor): PMID 36428691
- LMAN1 (lectin, mannose binding 1): PMID 36428691
- LPL (lipoprotein lipase): PMID 36428691
- LRIG3 (leucine rich repeats and immunoglobulin like domains 3): PMID 36428691
- LRRCC1 (leucine rich repeat and coiled-coil centrosomal protein 1): PMID 36428691
- LTBP1 (latent transforming growth factor beta binding protein 1): PMID 36428691
- MARCKSL1 (MARCKS like 1): PMID 36428691
- MC1R (melanocortin 1 receptor): PMID 18539553
- MEX3A (mex-3 RNA binding family member A): PMID 36428691
- MGAT5 (alpha-1,6-mannosylglycoprotein 6-beta-N-acetylglucosaminyltransferase): PMID 36428691
- MMP11 (matrix metallopeptidase 11): PMID 36428691
- MPPED1 (metallophosphoesterase domain containing 1): PMID 36428691
- MT-TS1 (mitochondrially encoded tRNA serine 1 (UCN)): PMID 36428691
- MYCN (MYCN proto-oncogene, bHLH transcription factor): PMID 26950094
- MYH9 (myosin heavy chain 9): PMID 36428691
- NBAT1 (neuroblastoma associated transcript 1): PMID 36428691
- NNMT (nicotinamide N-methyltransferase): PMID 36428691
- NUDCD1 (NudC domain containing 1): PMID 36428691
- NXN (nucleoredoxin): PMID 36428691
- OSCP1 (organic solute carrier partner 1): PMID 36428691
- PALM (paralemmin): PMID 36428691
- PELI2 (pellino E3 ubiquitin protein ligase family member 2): PMID 36428691
- PIK3CA (phosphatidylinositol-4,5-bisphosphate 3-kinase catalytic subunit alpha): PMID 26950094
- PLAG1 (PLAG1 zinc finger): PMID 36428691
- PNMA1 (PNMA family member 1): PMID 36428691
- PPP6C (protein phosphatase 6 catalytic subunit): PMID 26950094
- PROCR (protein C receptor): PMID 36428691
- PTCH1 (patched 1): PMID 18854826, 26950094, 36428691, 9581815
- PTCH2 (patched 2): PMID 36428691
- PTPN14 (protein tyrosine phosphatase non-receptor type 14): PMID 26950094
- PYCR2 (pyrroline-5-carboxylate reductase 2): PMID 36428691
- RAB28 (RAB28, member RAS oncogene family): PMID 36428691
- RAC3 (Rac family small GTPase 3): PMID 36428691
- RASA1 (RAS p21 protein activator 1): OMIM 605462
- RB1 (RB transcriptional corepressor 1): PMID 26950094
- RBP1 (retinol binding protein 1): PMID 36428691
- RGCC (regulator of cell cycle): PMID 36428691
- RN7SL776P (RNA, 7SL, cytoplasmic 776, pseudogene): PMID 36428691
- ROCK1 (Rho associated coiled-coil containing protein kinase 1): PMID 36428691
- RUNX1T1 (RUNX1 partner transcriptional co-repressor 1): PMID 36428691
- SCAMP5 (secretory carrier membrane protein 5): PMID 36428691
- SETBP1 (SET binding protein 1): PMID 36428691
- SH3BP4 (SH3 domain binding protein 4): PMID 36428691
- SHOX2 (SHOX homeobox 2): PMID 36428691
- SKIC2 (SKI2 subunit of superkiller complex): PMID 36428691
- SLC38A12 (solute carrier family 38 member 12): PMID 36428691
- SLC45A2 (solute carrier family 45 member 2): PMID 19578363
- SLC7A2 (solute carrier family 7 member 2): PMID 36428691
- SLC9D1 (solute carrier family 9 member D1): PMID 36428691
- SLCO2A1 (solute carrier organic anion transporter family member 2A1): PMID 36428691
- SMO (smoothened, frizzled class receptor): PMID 26950094, 9581815
- SNORA75 (small nucleolar RNA, H/ACA box 75): PMID 36428691
- SOBP (sine oculis binding protein homolog): PMID 36428691
- SOX18 (SRY-box transcription factor 18): PMID 36428691
- SOX4 (SRY-box transcription factor 4): PMID 36428691
- SPON2 (spondin 2): PMID 36428691
- SRGAP1 (SLIT-ROBO Rho GTPase activating protein 1): PMID 36428691
- SSR3 (signal sequence receptor subunit 3): PMID 36428691
- STMN1 (stathmin 1): PMID 36428691
- SUFU (SUFU negative regulator of hedgehog signaling): PMID 26950094
- SYNJ1 (synaptojanin 1): PMID 36428691
- TBX1 (T-box transcription factor 1): PMID 36428691
- TERT (telomerase reverse transcriptase): PMID 19151717
- TGFB2 (transforming growth factor beta 2): PMID 36428691
- TGS1 (trimethylguanosine synthase 1): PMID 36428691
- TM4SF1 (transmembrane 4 L six family member 1): PMID 36428691
- TMEM170A (transmembrane protein 170A): PMID 36428691
- TMEM176B (transmembrane protein 176B): PMID 36428691
- TMEM217 (transmembrane protein 217): PMID 36428691
- TP53 (tumor protein p53): PMID 11511317, 21946351, 26950094
- TRIL (TLR4 interactor with leucine rich repeats): PMID 36428691
- TUBA1A (tubulin alpha 1a): PMID 36428691
- TYR (tyrosinase): PMID 18488027
- UBAC2 (UBA domain containing 2): PMID 36428691
- UST (uronyl 2-sulfotransferase): PMID 36428691
- VASH2 (vasohibin 2): PMID 36428691
- VCAN (versican): PMID 36428691
- VPS37D (VPS37D subunit of ESCRT-I): PMID 36428691
- WHR1 (winged helix repair factor 1): PMID 26950094
- XPA (XPA, DNA damage recognition and repair factor): PMID 17687452
- XRCC3 (X-ray repair cross complementing 3): PMID 16501254
